Organism: Homo sapiens
Source: Rat Genome Database disease ontology annotations
Evidence codes: EXP inferred from experiment; IAGP association of genotype and phenotype; IDA direct assay; IEP expression pattern; IMP mutant phenotype; ISO sequence orthology

Genes annotated directly (35):
- BANK1 (B cell scaffold protein with ankyrin repeats 1): onset, IAGP PMID:24127308
- CD4 (CD4 molecule): treatment, ISO PMID:1680568
- CHD5 (chromodomain helicase DNA binding protein 5): IAGP from ClinVar
- CIC (capicua transcriptional repressor): IAGP from ClinVar PMID:25741868
- COL1A2 (collagen type I alpha 2 chain): IAGP from ClinVar PMID:10027910
- CTLA4 (cytotoxic T-lymphocyte associated protein 4): IAGP PMID:16352685; IAGP from ClinVar PMID:25741868; IAGP PMID:9398726 | susceptibility, IAGP PMID:14986169
- FCRL3 (Fc receptor like 3): EXP from CTD PMID:17952073
- GATA3 (GATA binding protein 3): treatment, ISO PMID:26523790
- GJA1 (gap junction protein alpha 1): ISO PMID:8770903
- GJB1 (gap junction protein beta 1): ISO PMID:8770903
- GJB2 (gap junction protein beta 2): ISO PMID:8770903
- HLA-DQA1 (major histocompatibility complex, class II, DQ alpha 1): susceptibility, IAGP PMID:12948297
- HLA-DQB1 (major histocompatibility complex, class II, DQ beta 1): IAGP PMID:20825955
- HLA-DRA (major histocompatibility complex, class II, DR alpha): IMP PMID:12126634
- HLA-DRB1 (major histocompatibility complex, class II, DR beta 1): IAGP PMID:12126634; IAGP PMID:20825955; IMP PMID:21683551
- IFNG (interferon gamma): ISO PMID:10560963
- IGSF10 (immunoglobulin superfamily member 10): IAGP from ClinVar PMID:28492532
- IL17A (interleukin 17A): ISO PMID:17046971
- IL4 (interleukin 4): ISO PMID:9892610
- IL6 (interleukin 6): severity, ISO PMID:19301205
- LRP2 (LDL receptor related protein 2): IDA PMID:10404822
- MAGT1 (magnesium transporter 1): IAGP from ClinVar PMID:17576681
- MBL2 (mannose binding lectin 2): susceptibility, IAGP PMID:19703233; IAGP PMID:22360648
- MYH7 (myosin heavy chain 7): IAGP from ClinVar PMID:25741868
- OBSL1 (obscurin like cytoskeletal adaptor 1): IAGP from ClinVar PMID:25741868
- PSMB9 (proteasome 20S subunit beta 9): IAGP PMID:12189117
- PTPN22 (protein tyrosine phosphatase non-receptor type 22): IAGP PMID:22374238
- SORBS1 (sorbin and SH3 domain containing 1): IAGP from ClinVar
- TBX21 (T-box transcription factor 21): treatment, ISO PMID:26523790
- TG (thyroglobulin): EXP from CTD PMID:29385629; IAGP from ClinVar; IAGP from OMIM; 12 more
- TLR3 (toll like receptor 3): IEP PMID:15661832
- TNF (tumor necrosis factor): ISO PMID:17046971
- TSHR (thyroid stimulating hormone receptor): EXP from CTD PMID:17952073
- VDR (vitamin D receptor): IAGP from ClinVar PMID:25741868
- ZFAT (zinc finger and AT-hook domain containing): EXP from CTD; IAGP from ClinVar; IAGP from ClinVar PMID:15294872; 1 more | susceptibility, IAGP from OMIM

Further genes annotated to more specific terms (10):
C1S, CAT, CD40, CD40LG, FAS, HSPD1, ICAM1, IL6R, TNFRSF8, TNFSF8

Disease: autoimmune thyroiditis
An autoimmune disease of endocrine system that involves inflammation located in thyroid gland caused by the immune system reacting against its own tissues.
Identifier: DOID:7188
Synonyms: lymphocytic thyroiditis; lymphomatous thyroiditis
Parent terms: is a autoimmune disease of endocrine system; is a thyroiditis
Child terms with annotated genes: Hashimoto Disease (22)
